Structure: mu_int_L
Species: Caenorhabditis elegans
Database: WormBase anatomy annotations
Description: left intestinal muscle cell, attach to intestine and body wall anterior to anus
Identifier: WBbt:0003833
Parent terms: is a intestinal muscle

Genes expressed here (4):
- mls-1 (T-box transcription factor mls-1): WBPaper00005080 | enriched, WBPaper00065841
- nid-1 (Nidogen): WBPaper00003979 | enriched, WBPaper00065841
- pal-1 (Homeobox protein pal-1): WBPaper00004499
- pha-4 (Defective pharyngeal development protein 4): WBPaper00031983

Genes expressed here: WBPaper00006525 (106):
adss-1, aldo-1, arf-1, atg-16.1, atgl-1, atp-2, btbd-10, C29H12.2, C32F10.8, cbpl-1, cct-2, cdh-4, cnt-2, copb-1, cwc-15, ddx-17, dhhc-4, E02D9.1, eif-2gamma, eif-3.H, eif-3.L, elo-1, erd-2.1, erp-44.1, F33H2.3,
F38A1.8, F43B10.1, fath-1, frm-4, fubl-1, gpa-7, hrg-13, hsp-3, hsp-70, idha-1, ife-4, isp-1, kap-1, larp-1, let-92, lgc-34, lmbr-1, M106.3, mbf-1, mig-38, mtch-1, nhl-1, nra-4, paa-1, peli-1,
pgph-2, ppk-2, pqbp-1.1, ptb-1, rab-1, rab-6.2, rbm-26, repo-1, rpl-12, rpl-34, rpn-8, rps-21, rps-29, rpsa-1, rpt-3, rpt-5, rpy-1, rskn-2, rsp-8, sahd-1, sams-3, sft-4, sftb-2, sir-2.2, snr-1,
snr-5, sra-2, srpa-68, stau-1, stn-1, sucg-1, swan-2, T10B11.6, T22D1.3, T28C6.7, T28D6.4, tmed-10, tns-1, tnt-2, tre-2, tsn-1, ttyh-1, twf-2, unc-36, unc-6, unc-70, vdac-1, vps-36, W08F4.3, wdr-23,
wdr-48, xbx-6, Y41D4A.4, Y48C3A.1, Y53C12B.1, Y71F9AL.9

Genes expressed here: WBPaper00006525 | enriched, WBPaper00065841 (8):
- F52D10.2 (PID domain-containing protein)
- zag-1 (Zinc finger E-box-binding homeobox protein zag-1)
- ost-1 (Kazal-like domain-containing protein;SPARC)
- W02B3.4 (uncharacterized protein)
- gsnl-1 (Gelsolin-like protein 1)
- unc-120 (Serum response factor homolog)
- mig-6 (Papilin)
- D2045.9 (Glycosyltransferase 25 family member)

Genes expressed here: enriched, WBPaper00065841 (368):
aak-1, abts-2, ace-1, aly-1, anmt-2, anmt-3, anr-24, aqp-2, arrd-14, atf-2, atgp-2, B0024.3, B0303.16, B0310.1, B0379.1, B0393.9, B0403.3, B0545.4, B0563.7, best-19, bgal-1, bus-8B, C02G6.1, C03A3.1, C05G5.5,
C07H4.1, C08F1.13, C13C4.6, C13C4.7, C13F10.1, C15C8.6, C15C8.8, C17E4.20, C17H11.1, C25E10.8, C28G1.2, C32E12.4, C35E7.5, C36A4.11, C36A4.14, C38C3.4, C40A11.3, C40A11.4, C41G11.1, C43C3.4, C44B12.3, C44B12.9, C50B6.9, C50F4.9, C53A5.9,
C56A3.10, C56C10.9, calu-1, ccg-1, cdl-1, ced-8, cki-1, clc-3, clec-180, clhm-1, clik-3, cln-3.3, cnc-11, cof-2, col-69, col-90, cpg-9, cpn-3, cwn-1, D1046.4, D1054.9, D2092.4, dbd-10, dbd-12, dbl-1,
del-4, dgn-1, die-1, dig-1, dmd-4, dnsn-1, dpy-17, dsc-1, dyla-1, eat-20, EEED8.2, efl-3, EGAP1.5, egl-1, egl-2, egl-20, egl-23, emb-9, enu-3.2, epi-1, exp-1, F01F1.11, F01F1.15, F01F1.3, F08F3.1,
F10G8.8, F14H12.17, F19B10.10, F19B10.2, F19F10.3, F21C10.7, F22E12.1, F22G12.4, F26B1.1, F26D11.4, F26D2.15, F31D5.7, F32E10.8, F32E10.9, F35A5.1, F35D11.1, F35D2.3, F36F2.1, F36F2.2, F39D8.3, F40G9.15, F40G9.5, F40G9.6, F40H6.5, F41B4.1,
F41G4.8, F44B9.2, F46B6.9, F46C5.6, F47B10.8, F52D1.2, F53A3.1, F56D6.16, F59B2.8, F59B2.9, F59C12.4, far-6, fbxa-153, fbxb-88, fbxc-51, fhod-1, fkb-5, flp-10, frm-2, frpr-21, fut-6, gei-14, gei-15, glb-20, glb-26,
gldi-7, gly-18, gon-1, gplb-1, gpx-8, gsto-2, gtnt-28, gut-2, H09G03.1, H10D18.5, H12D21.9, hbl-1, hex-1, hil-7, him-10, him-4, hlh-10, hlh-2, hlh-8, hot-5, hsp-12.2, hsp-12.3, idpa-2, igcm-4, iglr-3,
ikb-1, inos-1, ins-22, insc-1, inx-18, inx-3, irx-1, K01A2.3, K01A2.4, K04F10.2, K06A4.8, K06B9.6, K07E8.6, K08C7.6, K11D12.11, K11D12.7, ketn-1, lad-2, lam-1, lam-2, lbp-1, lbp-2, lec-5, let-2, let-268,
let-381, lgc-23, lgc-28, lgc-35, lgc-39, lgc-40, lido-6, lim-7, lin-1, linc-16, linc-19, linc-29, lys-3, M03B6.3, M03D4.4, M110.13, mec-1, mec-6, mfsd-8.2, mig-22, mlp-1, mnp-1, mps-2, ncs-3, ncx-2,
nfu-1, nhr-101, nhr-54, nmur-3, npr-39, nrf-5, nssp-87, oac-21, parp-1, pat-9, pept-2, pho-14, pigu-1, pin-2, plpp-1.3, ppat-1, pqn-26, pqn-29, pqn-48, pqn-62, pqn-73, pxn-2, R01E6.2, R02E4.2, R03H10.6,
R04B3.2, R05D7.7, R07C3.13, R09A1.3, R11G10.3, R160.3, rhgf-1, set-18, set-20, sfrp-1, sfxn-5, sgcb-1, sgn-1, slc-9B.1, smp-1, smrn-1, snf-11, sod-5, spia-1, spig-12, spp-10, spp-13, spp-15, sqv-3, sqv-4,
sra-10, srd-32, srg-51, srh-132, sri-22, srr-5, srx-34, sup-10, sup-18, sup-9, svh-1, T01B6.1, T01E8.1, T02G5.15, T02G6.10, T05E11.9, T05H10.4, T09B4.5, T13C2.3, T14B4.9, T16G12.4, T19D2.3, T22C1.6, T27A10.6, T27E7.10,
tag-273, tag-275, tag-96, tbck-1, ten-1, tmed-13, tni-3, trp-1, try-14, tsp-11, tsp-8, ttn-1, ttr-10, ttr-6, twk-8, twk-9, txt-14, unc-105, unc-22, unc-59, unc-82, unc-89, unc-98, vab-2, VC27A7L.1,
vmo-1, W03A5.1, W03A5.2, W03D2.9, W03G11.3, W04A8.4, W04G5.4, W05B10.4, W08D2.13, Y105E8B.9, Y106G6D.4, Y110A2AL.4, Y119C1A.1, Y17D7C.6, Y24F12A.3, Y2H9A.4, Y32F6A.5, Y34B4A.4, Y40A1A.3, Y43F8B.11, Y44E3A.1, Y46G5A.7, Y46G5A.8, Y47G6A.36, Y47H10A.4,
Y51A2D.13, Y51A2D.28, Y52B11A.4, Y54G2A.16, Y55F3C.9, Y57G11C.40, Y57G7A.11, Y59C2A.1, Y71A12B.12, Y73B6BL.22, Y73F8A.26, Y82E9BR.20, Y9D1A.2, zipt-16, ZK177.9, ZK563.7, ZK682.7, ZK856.7
